CFAP20DC (Homo sapiens): relations recorded in curated interaction databases

CFAP20DC interacts with CDK16 (IntAct) [PMID 22184064]; CHIC2 (BioGRID) [PMID 36108743]; CLK1 (BioGRID) [PMID 26167880]; HNRNPL (BioGRID) [PMID 28611215]; VPS35 (BioGRID) [PMID 33961781].